Sensation Disorders
Homo sapiens, Harmonizome dataset CTD Gene-Disease Associations

Link: http://ctdbase.org/detail.go?type=disease&acc=MESH:D012678
Set type: disease
Association: gene-disease associations by manual literature curation
Measurement: association by literature curation

Genes (95):
- PDYN (prodynorphin)
- CASP3 (caspase 3)
- IL6 (interleukin 6)
- BCL2 (BCL2 apoptosis regulator)
- TNF (tumor necrosis factor)
- EGR1 (early growth response 1)
- FAS (Fas cell surface death receptor)
- RELA (RELA proto-oncogene, NF-kB subunit)
- MAPK14 (mitogen-activated protein kinase 14)
- ERBB2 (erb-b2 receptor tyrosine kinase 2)
- MAPK8 (mitogen-activated protein kinase 8)
- BAX (BCL2 associated X, apoptosis regulator)
- PARP1 (poly(ADP-ribose) polymerase 1)
- BCL2L1 (BCL2 like 1)
- AKT1 (AKT serine/threonine kinase 1)
- CASP9 (caspase 9)
- CDKN1A (cyclin dependent kinase inhibitor 1A)
- CYP3A4 (cytochrome P450 family 3 subfamily A member 4)
- VCAM1 (vascular cell adhesion molecule 1)
- PTGS2 (prostaglandin-endoperoxide synthase 2)
- TP53 (tumor protein p53)
- CAT (catalase)
- JUN (Jun proto-oncogene, AP-1 transcription factor subunit)
- ATF3 (activating transcription factor 3)
- BUB3 (BUB3 mitotic checkpoint protein)
- MYC (MYC proto-oncogene, bHLH transcription factor)
- TNFRSF10B (TNF receptor superfamily member 10b)
- FOS (Fos proto-oncogene, AP-1 transcription factor subunit)
- ICAM1 (intercellular adhesion molecule 1)
- CCL2 (C-C motif chemokine ligand 2)
- CYCS (cytochrome c, somatic)
- CASP8 (caspase 8)
- MAPK3 (mitogen-activated protein kinase 3)
- NRP1 (neuropilin 1)
- MAPK1 (mitogen-activated protein kinase 1)
- TFAP2A (transcription factor AP-2 alpha)
- MCL1 (MCL1 apoptosis regulator, BCL2 family member)
- HMOX1 (heme oxygenase 1)
- DDIT3 (DNA damage inducible transcript 3)
- TAC1 (tachykinin precursor 1)
- VEGFA (vascular endothelial growth factor A)
- CXCL10 (C-X-C motif chemokine ligand 10)
- NOS3 (nitric oxide synthase 3)
- MAPK9 (mitogen-activated protein kinase 9)
- BIRC2 (baculoviral IAP repeat containing 2)
- NFKB1 (nuclear factor kappa B subunit 1)
- IL23A (interleukin 23 subunit alpha)
- CYP2C9 (cytochrome P450 family 2 subfamily C member 9)
- HSPA1B (heat shock protein family A (Hsp70) member 1B)
- SGK1 (serum/glucocorticoid regulated kinase 1)
- ATF5 (activating transcription factor 5)
- CXCR4 (C-X-C motif chemokine receptor 4)
- F3 (coagulation factor III, tissue factor)
- CTNNB1 (catenin beta 1)
- GSTP1 (glutathione S-transferase pi 1)
- TRPA1 (transient receptor potential cation channel subfamily A member 1)
- TYMS (thymidylate synthetase)
- TRPV1 (transient receptor potential cation channel subfamily V member 1)
- NFKBIA (NFKB inhibitor alpha)
- SERPINE1 (serpin family E member 1)
- BAG3 (BAG cochaperone 3)
- IL2 (interleukin 2)
- H2AX (H2A.X variant histone)
- TLR4 (toll like receptor 4)
- EDN1 (endothelin 1)
- CLU (clusterin)
- FASLG (Fas ligand)
- BECN1 (beclin 1)
- SOD2 (superoxide dismutase 2)
- MDM2 (MDM2 proto-oncogene)
- EEF2 (eukaryotic translation elongation factor 2)
- IL4 (interleukin 4)
- CD274 (CD274 molecule)
- BSCL2 (BSCL2 lipid droplet biogenesis associated, seipin)
- GSR (glutathione-disulfide reductase)
- BID (BH3 interacting domain death agonist)
- IFNG (interferon gamma)
- CCNA2 (cyclin A2)
- CYP1A2 (cytochrome P450 family 1 subfamily A member 2)
- CASP2 (caspase 2)
- CDK2 (cyclin dependent kinase 2)
- ATP2A2 (ATPase sarcoplasmic/endoplasmic reticulum Ca2+ transporting 2)
- BNIP3 (BCL2 interacting protein 3)
- IL1B (interleukin 1 beta)
- EPO (erythropoietin)
- THBS1 (thrombospondin 1)
- CXCL8 (C-X-C motif chemokine ligand 8)
- ABCC1 (ATP binding cassette subfamily C member 1 (ABCC1 blood group))
- SLC7A11 (solute carrier family 7 member 11)
- POMC (proopiomelanocortin)
- CYP3A5 (cytochrome P450 family 3 subfamily A member 5)
- CFLAR (CASP8 and FADD like apoptosis regulator)
- RRM2 (ribonucleotide reductase regulatory subunit M2)
- ABCB1 (ATP binding cassette subfamily B member 1)
- GSK3B (glycogen synthase kinase 3 beta)
